Organism: Homo sapiens
Source: Harmonizome dataset DISEASES Text-mining Gene-Disease Association Evidence Scores
Set type: disease
Association: gene-disease associations from automated text-mining of biomedical literature
Measurement: association by text-mining

Genes (600):
BSG, DIS3L, UBE2J1, TMPRSS11D, H3C8, H3C12, H3C7, H3C2, H3C4, H3C11, H3C1, H3C3, H3C6, H3C10, PTPRN2, NF1, SYP, MYLIP, GFAP, IL13RA2, EGFR, TLN1, IDH1, TOP3A, ZFX,
ATOH1, TP53, BCAM, ENO2, SCRT1, SUFU, FANCL, PTCH1, IFNB1, SAG, SHH, CDAN1, BMP2K, NEUROG1, BRAF, AIM2, SLC26A2, APC, MX2, WNT2, GLI1, SETD1A, MARK3, CHRM3, SEM1,
GNRHR, WNT1, SST, H3-3B, H3-3A, GLI2, FABP4, EEF2, EPHA2, RBP3, TOP1, SLC35A2, PCNA, ADCYAP1, PROM1, TNFSF10, CRH, SDHD, TNS1, MGMT, CLU, AGO2, UGT1A6, PMEL, PDGFB,
NES, MYCN, PRDM13, SRRM4, MIB1, MCM9, PPP1R12A, JKAMP, ELOB, MYC, MAP2, MB, OTX2, DOCK6, RAB18, ERBB2, OR4C12, NRBP2, CROCC, GNAS, NGFR, CTNNB1, CADPS, MYOG, SFRP1,
NOTCH1, SPINT2, SMO, WT1, ERBB4, CD99, EWSR1, NIBAN1, NOTCH2, NOTCH2NLA, SACK1H, SMARCB1, ABCA8, GAS7, PHF20, LINC00207, PCDHGA10, GLI3, CDKN2A, NEO1, COA8, PARP1, FLI1, PMS2, SOX4,
INA, KCTD11, ZIC2, OMA1, DES, BMI1, ERBB3, MYOD1, BCAT1, MCRIP2, SLC5A7, CHGA, MDM2, PAX6, HNF4A, PTCH2, MET, RASSF1, SSTR2, ADAM8, AFP, ZIC1, SOX11, HIC1, HGF,
NEFM, MYCL, BCL2L1, INSM1, B3GAT1, MSI1, CTSS, ESR2, TPM1, FSTL5, BCL2, RPL7A, DDX3X, AXIN1, NTS, JAG2, MARK2, CENPV, CARD17P, RBFOX3, MAP1B, NTRK3, CCND1, NCAM1, CASP8,
NGF, PPM1D, ELAVL1, PTPRC, HPDL, CWC27, ARHGAP36, BARHL1, AKT1, IDH2, RPH3AL, CCND2, JAG1, GLYCTK, KCTD21, ZZEF1, GDF7, PTEN, DMBT1, SOX2, REST, KMT2B, ZMYM3, SH3GL1, SRP72,
IGF1, CREBZF, IRS1, UNC5B, KDM6A, MXI1, GGT2P, PLK1, OTX1, HGFAC, TP63, CCAR1, STAT3, SOX9, CDKN1A, SMARCA4, C9orf78, TGIF2, KCTD6, SLITRK3, CLDN6, FUT4, NTF3, CD276, GLS2,
GRM4, UGT1A1, HDAC9, SAMD3, PKLR, HES1, GRIN3B, ATG12, CDH2, APC2, FGF1, OLIG2, ZNF638, MELK, MTOR, IGF1R, CASP3, ANK1, BCOR, ANKRD12, CDK6, ZIC4, FAM131B, FAXDC2, OVCA2,
EZH2, NEUROD2, IGF2, SMUG1, AURKA, NHLH1, GRIK4, DPYSL3, AKNA, ADRB2, BIRC5, PDGFRA, ODC1, NECTIN3, SLITRK2, MED14, DPH1, DICER1, BRD4, TUBG2, GPS2, ZNF157, STAT2, TNC, KDM7A,
EPHB2, ALPG, ALPP, ALPL, PCGF2, FBXW10, NUMBL, BAX, SLITRK4, GFI1B, SLITRK5, NEURL1, NF2, ZIC5, CD34, SMARCD2, BTRC, FOXG1, MIR183, RB1, KDM6B, CFLAR, MXD4, TFAP2A, PAX2,
ARID1A, HRAS, TIMP3, ASPM, TICAM2, TTF1, EN1, MAP4, ASCL1, KIAA1549, APPBP2, BHLHE23, CDKN1B, GNRH2, RHO, CRX, YAP1, MAPT, SLITRK6, PHF19, LYAR, RAC1, TUBG1, NTN1, SAP18,
BACC1, MXD3, GRIN2D, F13B, RPL30, MKI67, ATG7, UBE2G1, ZNF521, GAGE1, VIM, FREM3, DDX42, NNAT, MMP9, CCM2, MPRIP, MYL4, TERT, MNT, HK2, GSK3B, PCGF1, IGFBP6, PAX3,
ZBTB18, CDK4, DKK2, SSR1, KIF3A, DNTT, NEFH, FKBP4, KCNH5, CDH1, EPHX1, DDX1, RPS20, DAPK1, HNRNPAB, TYRO3, NAP1L4, RAC3, GAGE12I, SOX10, CD44, FASLG, DKK1, BCORL1, SCYL1,
ABCG2, SNED1, KCNA1, PBRM1, SHC1, CCNB1, TP73, NELL2, PAX7, BCCIP, MXD1, MAGEA1, SERPINB3, NFIA, ANXA5, GADD45A, TFRC, FOXF1, GLUL, ADGRG2, TGDS, RBM14, FADD, ELAVL2, H3-7,
GRIK1, THBS4, ZFAT, MEIS1, EN2, PLPP3, LIFR, MYT1L, ACTL6A, MKNK2, HHIP, FOS, FGF2, DBF4, PRC1, SRC, SSR2, NANOG, SLCO6A1, OGG1, HSPB1, SMARCC2, CDK14, CCNB3, LIN28B,
S100P, KLF10, LIG4, FTH1, FTL, PRDX3, ST6GAL2, CIZ1, CDK2, JUP, IGFBP2, PPP1R15A, DNMT3B, GMFB, CDKN2D, CIC, MYL6, SERPINI1, GSTP1, MAPRE1, MMP2, IGFBP3, EP300, ABCB4, BMP7,
NEUROD1, VEGFA, GH1, CDKN2B, AKR1B10, RICTOR, NPS, NKX2-2, CUL3, PAX5, PDGFD, EEF1D, ALDH1B1, UBE4B, BCAS3, PID1, PLCB2, CDK20, LSAMP, HNRNPF, FRS2, CERS4, TEAD1, TGFB1, GRIA4,
PDGFC, TGFB2, MNX1, HUWE1, SOCS6, GJA1, IL2, KDM2B, FUBP1, TSC2, MAP4K1, XRCC2, FOXM1, MAGEA4, IHH, LHX1, DIABLO, DNAJC15, GRIN3A, ROBO1, NRG1, CLTB, S100A10, SNAI2, SYCP1,
ASXL2, FBXL15, GPR68, ERAS, PDGFA, GFI1, SOX8, ATRX, STAT1, MATR3, LASP1, APBA3, PTGDS, GRIA1, ESR1, NEUROG2, TAC1, ABCB1, FN1, HPGDS, CALB2, DCX, NAV3, SLC10A1, NUMB,
RNF2, PRKN, CDC25A, HDAC1, BRCA2, PRKCE, CDC25C, PDE1C, MIR186, PIWIL2, CDKN2C, TNR, PIKFYVE, KITLG, MAGEA12, NAT10, CA2, PRAME, ZNF148, KLK15, NMBR, STRADA, PHLDA2, ID3, ATG5,
JARID2, F3, HLA-B, BACH1, SMARCC1, MSH6, HOXB3, ASPH, B2M, CD164, MMP10, PLAU, BDNF, MSI2, DAXX, BMP4, GDI2, FBXO44, SMARCA5, HES5, FOXL1, MAGEA3, FABP3, IL6, TNFRSF10D,
IRS4, PIK3CA, SMPD3, GSTA3, PKM, GSTA2, RPS6KB1, GSTA4, CNTN5, EEF2K, FLT1, PTER, HPSE, APOD, ZIC3, GABRA5, FZD10, GSTA1, DDX19B, MAGEA10, CREBBP, GRP, KDR, GABRE, VIPR2

Set: infratentorial cancer
A brain cancer that is located_in the infratentorial region. (Human Disease Ontology, DOID_4706)
